Organism: Homo sapiens
Source: Harmonizome dataset GeneSigDB Published Gene Signatures
Set type: PubMedID
Association: gene-PubMedID associations by PubMedID of publication reporting gene signature
Measurement: association by data aggregation

Genes (36):
ALCAM, APP, CCL2, CCN2, CD36, CDH13, CDH2, CDH6, COL6A3, F2R, FGF1, FLRT2, GADD45A, ICAM1, IER3, IL6, ITGA3, ITGA6, JAG1, JUP, LAMB1, NR3C1, PAWR, PDGFA, PLAT,
PLSCR4, PTGS2, PTPRF, PTX3, SERPINB2, SERPINE1, SRPX, TFPI, TGFB2, TNFRSF11B, VCAM1

Gene set: 15326482-Table4
Study: PMID:15326482
Link: http://genesigdb.org/genesigdb/signaturedetail.jsp?signatureId=15326482-Table4
